Organism: Saccharomyces cerevisiae S288C
Source: Alliance of Genome Resources disease annotations
Evidence codes: IEA electronic annotation; IMP mutant phenotype; ISS sequence or structural similarity

Associated genes (56):
- HMX1 (Hmx1p): implicated via orthology, IEA based on HMOX1 (Hsa)
- ATP3 (F1F0 ATP synthase subunit gamma): marker via orthology, IEA based on Atp5f1c (Rno)
- PAC1 (Pac1p): marker via orthology, IEA based on PAFAH1B1 (Hsa)
- PUT1 (proline dehydrogenase): implicated via orthology, IEA based on PRODH (Hsa), slgA (Dme)
- KEX2 (kexin KEX2): implicated via orthology, IEA based on Fur1 (Dme)
- PTC1 (type 2C protein phosphatase PTC1): implicated via orthology, IEA based on Ppm1g (Mmu)
- ARC40 (Arc40p): marker via orthology, IEA based on ARPC1A (Hsa), ARPC1B (Hsa)
- FUS3 (mitogen-activated serine/threonine-protein kinase FUS3): marker via orthology, IEA based on MAPK3 (Hsa)
- SSA2 (Hsp70 family chaperone SSA2): implicated via orthology, IEA based on HSPA1A (Hsa), HSPA1B (Hsa), HSPA1L (Hsa)
- STE20 (mitogen-activated protein kinase kinase kinase kinase STE20): implicated via orthology, IEA based on PAK1 (Hsa)
- BNA4 (kynurenine 3-monooxygenase): marker via orthology, IEA based on KMO (Hsa) | implicated via orthology, IEA based on Kmo (Rno)
- CLA4 (serine/threonine protein kinase CLA4): implicated via orthology, IEA based on PAK1 (Hsa)
- BRE2 (Bre2p): marker via orthology, IEA based on Ash2l (Rno)
- MGM1 (dynamin-related GTPase MGM1): marker via orthology, IEA based on OPA1 (Hsa)
- BNA1 (3-hydroxyanthranilate 3,4-dioxygenase): marker via orthology, IEA based on HAAO (Hsa)
- SEC9 (Sec9p): implicated via orthology, IEA based on Snap25 (Mmu)
- CMP2 (calcineurin catalytic subunit A): implicated via orthology, IEA based on PPP3CC (Hsa) | marker via orthology, IEA based on PPP3CA (Hsa), PPP3CB (Hsa), PPP3CC (Hsa), Ppp3cb (Rno)
- INM2 (inositol monophosphate 1-phosphatase INM2): implicated via orthology, IEA based on IMPA2 (Hsa)
- INM1 (inositol monophosphate 1-phosphatase INM1): implicated via orthology, IEA based on IMPA2 (Hsa)
- NTO1 (Nto1p): implicated via orthology, IEA based on BRD1 (Hsa)
- YVC1 (Yvc1p): implicated via orthology, IEA based on TRPV3 (Hsa)
- JHD2 (histone demethylase): marker via orthology, IEA based on Kdm5c (Rno)
- PDE2 (3',5'-cyclic-nucleotide phosphodiesterase PDE2): marker via orthology, IEA based on Pde4a (Rno), Pde4d (Rno)
- GLN1 (glutamate--ammonia ligase): marker via orthology, IEA based on GLUL (Hsa)
- SSA1 (Hsp70 family ATPase SSA1): implicated via orthology, IEA based on HSPA1A (Hsa), HSPA1B (Hsa), HSPA1L (Hsa)
- PBS2 (mitogen-activated protein kinase kinase PBS2): implicated via orthology, IEA based on Map2k7 (Mmu)
- SKO1 (Sko1p): marker via orthology, IEA based on ATF2 (Hsa)
- SPO20 (Spo20p): implicated via orthology, IEA based on Snap25 (Mmu)
- CKA2 (casein kinase 2 catalytic subunit CKA2): implicated via orthology, IEA based on CkIIα (Dme)
- AAT1 (aspartate transaminase AAT1): marker via orthology, IEA based on Got2 (Rno)
- MET12 (methylenetetrahydrofolate reductase (NAD(P)H) MET12): implicated via orthology, IEA based on MTHFR (Hsa)
- SKM1 (putative serine/threonine protein kinase SKM1): implicated via orthology, IEA based on PAK1 (Hsa)
- ATP6 (F1F0 ATP synthase subunit a): implicated, IMP PMID:37083953; ISS based on MT-ATP6 (Hsa) PMID:37083953
- ARP3 (actin-related protein 3): marker via orthology, IEA based on ACTR3 (Hsa), Actr3 (Rno)
- RIM11 (serine/threonine protein kinase RIM11): implicated via orthology, IEA based on GSK3B (Hsa) | marker via orthology, IEA based on GSK3B (Hsa), Gsk3b (Rno)
- SPT15 (TATA-binding protein): implicated via orthology, IEA based on TBP (Hsa)
- CTS2 (putative chitinase): implicated via orthology, IEA based on CHI3L1 (Hsa)
- TOR1 (phosphatidylinositol kinase-related protein kinase TOR1): implicated via orthology, IEA based on Mtor (Rno)
- TOR2 (phosphatidylinositol kinase-related protein kinase TOR2): implicated via orthology, IEA based on Mtor (Rno)
- SCH9 (serine/threonine protein kinase SCH9): implicated via orthology, IEA based on AKT1 (Hsa), Akt1 (Mmu) | marker via orthology, IEA based on AKT1 (Hsa)
- FMS1 (polyamine oxidase): marker via orthology, IEA based on Kdm1a (Rno)
- UFD1 (polyubiquitin-binding protein UFD1): implicated via orthology, IEA based on UFD1 (Hsa)
- CKA1 (casein kinase 2 catalytic subunit CKA1): implicated via orthology, IEA based on CkIIα (Dme)
- CNA1 (calcineurin catalytic subunit A): implicated via orthology, IEA based on PPP3CC (Hsa) | marker via orthology, IEA based on PPP3CA (Hsa), PPP3CB (Hsa), PPP3CC (Hsa), Ppp3cb (Rno)
- CNB1 (calcineurin regulatory subunit B): implicated via orthology, IEA based on Ppp3r1 (Mmu)
- BUD2 (GTPase-activating protein BUD2): implicated via orthology, IEA based on Syngap1 (Mmu)
- SET1 (histone methyltransferase SET1): implicated via orthology, IEA based on Setd1a (Mmu)
- MET13 (methylenetetrahydrofolate reductase (NAD(P)H) MET13): implicated via orthology, IEA based on MTHFR (Hsa)
- SSA4 (Hsp70 family chaperone SSA4): implicated via orthology, IEA based on HSPA1A (Hsa), HSPA1B (Hsa), HSPA1L (Hsa)
- SRY1 (threo-3-hydroxy-L-aspartate ammonia-lyase SRY1): implicated via orthology, IEA based on Srr (Mmu)
- VPS30 (beclin 1): marker via orthology, IEA based on Becn1 (Rno)
- PLC1 (phosphatidylinositol phospholipase C): implicated via orthology, IEA based on Plcb1 (Mmu)
- SSA3 (Hsp70 family ATPase SSA3): implicated via orthology, IEA based on HSPA1A (Hsa), HSPA1B (Hsa), HSPA1L (Hsa)
- ADE1 (phosphoribosylaminoimidazolesuccinocarboxamide synthase): implicated via orthology, IEA based on PAICS (Hsa)
- KSS1 (mitogen-activated serine/threonine-protein kinase KSS1): marker via orthology, IEA based on MAPK3 (Hsa)
- MRK1 (putative serine/threonine protein kinase MRK1): marker via orthology, IEA based on GSK3B (Hsa), Gsk3b (Rno) | implicated via orthology, IEA based on GSK3B (Hsa)

Disease: schizophrenia
A psychotic disorder that is characterized by a disintegration of thought processes and of emotional responsiveness.
Identifier: DOID:5419
Synonyms: dementia praecox; schizophrenia-1; schizophrenias; SCHIZOPHRENIA SUSCEPTIBILITY LOCUS, CHROMOSOME 1p-RELATED; schizophrenia with or without an affective disorder; schizophrenic disorder
Parent terms: is a psychotic disorder
Child terms with annotated genes: schizophrenia 4 (1); paranoid schizophrenia (4)
